positive regulation of glycogen biosynthetic process
Canis lupus familiaris, Gene Ontology annotations

Any process that activates or increases the frequency, rate or extent of the chemical reactions and pathways resulting in the formation of glycogen.

Identifier: GO:0045725
Synonyms: positive regulation of glycogen anabolism; positive regulation of glycogen biosynthesis; positive regulation of glycogen formation; positive regulation of glycogen synthesis; up regulation of glycogen biosynthetic process; up-regulation of glycogen biosynthetic process
Parent terms: is a regulation of glycogen biosynthetic process; is a positive regulation of macromolecule biosynthetic process; is a positive regulation of glycogen metabolic process
Regulates: positively regulates glycogen biosynthetic process
Aspect: biological process
Evidence codes: IBA biological aspect of ancestor; IEA electronic annotation; ISS sequence or structural similarity

Genes annotated directly (3):
- EPM2AIP1 (EPM2A interacting protein 1): involved in, IBA; IEA
- IGF1 (insulin like growth factor 1): involved in, ISS
- PTH (parathyroid hormone): involved in, ISS

Genes annotated directly: involved in, IEA (6):
- DYRK2 (dual specificity tyrosine phosphorylation regulated kinase 2)
- INS (insulin)
- IRS1 (insulin receptor substrate 1)
- IRS2 (insulin receptor substrate 2)
- PPP1CA (protein phosphatase 1 catalytic subunit alpha)
- PPP1R3B (protein phosphatase 1 regulatory subunit 3B)
